# ZNF556 (zinc finger protein 556)

Organism: Homo sapiens
Source: ChEA3 tissue library, brain
Content: genes co-expressed with the factor in samples of this tissue

Co-expressed genes (300):
ORC6, CA5A, TRIM72, SPN, PCDHB1, RP11-248E9.1, RP11-222O23.1, CHST12, RP11-321E2.12, DUX4L21, RP11-244C20.2, OR7A18P, RP11-325M4.2, RP11-15D14.2, PRAMEF30P, RP11-56L13.4, RBMY2GP, CHCHD2P4, RP5-961K14.2, AC010468.3, REXO1L6P, CDY19P, AC010086.1, USP9YP32, USP9YP7,
KRTAP25-1, C5AR2, RP11-80N2.2, RP11-507F16.1, OR4K13, PDE6A, KCNK6, KIR2DS5, RP11-435I3.1, OR5AP1P, RP1-197J16.1, GSTA12P, RP11-373D7.1, CFTRP2, RP11-1072C15.7, DEFB105B, OR8L1P, TCF23, RP11-485B17.5, OR7G2, KRTAP9-7, XGY1, SLC20A1P3, DEFB106A, RNF138P2,
PUDPP3, USP9YP12, RP11-468N14.4, RP11-767C6.1, KSR1P1, MS4A13, GS1-466O4.5, RBMY2AP, PPP1R26P5, RPS27AP14, CH17-223I5.10, CTD-2526L21.2, RBMY2CP, RBMY2DP, SLC2AXP1, IGHVIII-76-1, OR5H1, RP11-864G5.8, GEMIN2P1, IGHVIII-5-2, CTD-2267G17.2, RP11-143N13.4, SEPTIN14P1, OR8U3, REXO1L4P,
ZNF736P2Y, USP9YP33, IGHVII-74-1, RP4-775C13.3, IGLVVI-25-1, RP11-609L23.3, KRTAP9-10P, RP1-43O17.2, AL591704.9, CHEK2P3, DEFB127, TSPY25P, MTCYBP8, RP1-249C1.1, RP11-536C10.2, SLC20A1P2, OR7G15P, AC006335.10, PGBD4P5, AC010141.6, GRAMD4P1, OR1M4P, CRIPTOP1, IGKV3-25, AC007967.2,
CTD-2054H24.1, IGHVII-15-1, RP11-586K12.5, RP11-388E23.4, LL22NC03-102D1.16, SSX11P, RP4-552O12.1, RP5-1021I20.7, RP11-167H9.1, POM121L12, IGKV1D-32, RP11-170L3.6, PNPLA4P1, ELOCP10, ELOCP34, RP11-575N15.1, OR4A43P, ZYXP1, RP11-100N3.2, IGHVII-53-1, AC010086.5, BNIP3P2, IGKV3-31, IGHV3OR16-15, MTCYBP6,
AC006070.12, RP11-467N20.6, RP11-539D10.1, AC090955.5, RP11-163I18.2, CTA-125H2.3, SPRR2C, RP11-80F22.16, CDY15P, IGHVII-49-1, IGLVI-68, GS1-466O4.2, IGKV1-32, RP11-417P24.1, IGHV3-50, RP11-564H18.1, UBQLN1P1, RP5-1125M8.3, ELOCP24, RP11-774G5.1, IGHV1-14, KRTAP9-11P, RP11-1O2.2, CLUHP11, MRPS17P5,
RP11-413N13.1, AC005626.3, RP11-697E23.1, IGLV3-26, RP11-448N11.3, IGHV3-54, RP6-166C19.22, CTD-3216D2.4, RPL37P21, IGHVII-65-1, AC078974.2, PIGQP1, TSPY12P, IGKV2-4, AC092601.1, FABP5P13, DEFT1P, COX6B1P7, OR10AK1P, RP11-736K12.1, IGKV3D-34, IGLJ4, RP11-429G17.2, DAZ3, RP11-496I2.7,
RP11-147B8.3, GU182357.5, RAB9AP1, RAB9AP3, RP11-434J24.3, IGHVIII-11-1, RP11-483E23.5, RP11-31A23.1, IGKV2D-36, IGHV3-65, CH17-60O17.6, TSPY16P, RP11-373F14.2, RP11-380N8.6, IGKV1OR2-11, IGKV1OR2-9, IGHV1-12, TSPY21P, RP3-433G13.1, AC003958.6, RP11-432M8.4, RP11-1437A8.2, IGLV3-30, B4GALNT2P1, DEFB128,
AL049872.1, IGHJ1P, RP11-395E19.5, RP11-443C10.3, KRT18P53, RP11-566H16.1, IGHVIII-67-3, ELOCP12, ELOCP6, RP11-726G23.6, RP6-166C19.17, RP6-166C19.20, RP11-56L13.6, CH17-60O17.4, AC005042.1, AC006499.9, AC008622.1, AC010518.2, AC011380.1, AC012363.1, AC016734.1, AC022210.1, AC026449.1, AC055866.1, AC063956.1,
AC063956.2, AC069499.1, AC073130.2, AC098784.1, AC104581.1, AC105009.1, AL135842.1, AL138751.1, AL158839.1, AL162426.1, AL356135.1, AP001888.1, CH17-184J24.5, CR759815.1, CR847794.1, CT476828.15, CT476828.7, CT476828.8, GU182339.12, GU182339.6, GU182343.5, GU182347.12, GU182352.6, GU182354.3, GU182354.5,
GU182358.3, IGHD1-1, IGHD1-14, IGHD1-20, IGHD1-26, IGHD1-7, IGHD1OR15-1A, IGHD1OR15-1B, IGHD2-15, IGHD2-2, IGHD2-21, IGHD2-8, IGHD3-16, IGHD3-22, IGHD3-3, IGHD3-9, IGHD4-11, IGHD4-17, IGHD4-23, IGHD4-4, IGHD4OR15-4A, IGHD4OR15-4B, IGHD5-12, IGHD5-18, IGHD5-24,
IGHD5-5, IGHD5OR15-5A, IGHD5OR15-5B, IGHD6-13, IGHD6-19, IGHD6-25, IGHD6-6, IGHD7-27, IGHVIII-22-2, MICG, NMTRS-TGA3-1, RP1-66C13.2, RP11-145M9.2, RP11-157B13.10, RP11-324E6.8, RP11-467N20.8, RP4-655C5.7, RP6-166C19.18, RP6-166C19.23, TEX28P1, TEX28P2, TRBD1, TRDD1, TRDD2, TRDD3
